AMIGO3
Homo sapiens, Enrichr library BioPlex 2017

Set type: proteins that physically interact with the named protein or belong to its complex
Resource: http://bioplex.hms.harvard.edu/

Genes (12):
C1QL4, CANX, FBXO2, GOLPH3, GTPBP8, OMA1, PTPRK, SEL1L, SLC67A1, TMEM268, UFSP2, ZDHHC17
